Organism: Mus musculus
Source: MSigDB 2026.2.Mm, Mammalian Phenotype Ontology

Members (5):
Gdf6, Fgfr1, Dlx2, Dlx1, Chd7

Gene list: MP_SMALL_STAPES
reduced size of the stirrup-shaped ossicle that is the smallest and innermost of the three auditory ossicles
Exact source: MP:0030127
